Transcription factor: ZNF384 (zinc finger protein 384)
Species: Homo sapiens
Database: ChEA3 tissue library, ovary
Content: genes co-expressed with the factor in samples of this tissue

Co-expressed genes (300):
RP11-1006G14.3, TRABD2B, OR4A12P, RP11-72K17.1, TRAV3, KCTD13, OR13K1P, CTC-459F4.7, OR51A10P, TSPAN14, RP11-434C1.4, OR2R1P, RP11-345K9.3, PMPCAP1, RPL12P1, DSCAM, CREB3L3, SULT1A2, RP11-622A1.1, RP4-631H13.5, PROZ, STPG3, GLRX, AL137860.1, SNX19P3,
RP11-342M3.2, KRT74, RP11-1267H10.3, HNRNPMP1, FAM86GP, RBPMSLP, SLC25A39P1, CTC-756D1.1, AC208162.1, AC225828.1, AC254847.1, AC236040.1, OR7E158P, RP11-478H16.1, F7, MRC1, MPPED1, TDRD10, NR1I2, ADAMTS12, KIF6, ZC3H7B, AC025335.1, C10orf62, BEND2,
MAGEB6B, GPN3P1, SERTM2, OR6C71P, RP3-522J7.5, TRBV2, RPL23AP17, GCNT1P3, NARF, TGIF2P1, ALG1L10P, CYP2C58P, RP11-342F17.1, RP11-445P17.6, CYP2D6, LRRC56, HYAL3, PLEKHG7, WAS, MCM8, PGAM4P2, PRSS53, TMEM82, ZNF890P, SLC22A1,
FKBP15, GPR162, ZNF123P, CCS, LRP5L, RP1-209B9.2, RP3-407E4.2, HLF, AQP7P1, TMPRSS6, HAAO, CACNG7, PRODH2, SNAPC4, RP11-162G10.1, MOB3C, EEF1DP4, PPP1R1A, GREM2, CPZ, TBC1D30, CCL27, SORD, SMCO4, CPN1,
RP11-432F4.2, PRSS48, RARB, AZGP1P1, RBP5, NPC1L1, GPLD1, ANGPTL6, DLL1, OR2A4, CYP2D7, PA2G4P1, LECT2, BCKDHA, HSFX1, TREX1, SLC35C1, SLC16A13, EIF4E2P1, CNN2P7, CYP7A1, MOGAT2, RP11-390P2.2, ABCB8, RBP4,
UNC5CL, HYAL1, F11, PKLR, CDO1, RP11-361M10.3, MPND, DIP2C-AS1, GPER1, CYP26A1, ARSL, ZNF469, CBS, SLC35D1, AC016292.3, CCDC33, EPHX2, GLYCTK, ATXN7L1, EPPIN, PPP1R11P1, NUTM2B, ASPG, GPR150, AC114812.5,
RP11-106M3.2, STK25P1, TTC16, DOK6, IGFALS, FUOM, PCK1, VN1R33P, TTR, ADH1A, FN3K, RP11-313E19.1, RP11-384K6.6, AFF3, RDH16, RP5-837O21.2, PRG4, SLC22A7, HRG, ARL2BPP7, HPX, SARDH, RP11-47A17.2, HPD, KRT18P64,
MAP3K10, DBH, PRELID3BP11, ACKR5, RP13-1032I1.10, SLC35B4, CYP4F11, GLYAT, MTND4P20, KHK, HLA-DPA1, AC073610.5, SLC25A38, ABC12-47964100C23.1, LRRC3, AQP7, IKBKGP1, ADH1C, TP53INP2, PRORY, TFR2, LDHD, SLC9A3P3, AC037459.4, GLS2,
PGLYRP2, GNMT, SNX32, SMLR1, ARG1, COX18, GDF7, COX19, APOF, DHRS4, KRT8P12, SPATA20, GSTT2B, HSD17B6, AC079305.5, KCND3, ZBTB16, ITIH4, INHBC, PSMD10P3, ABCG8, ADH1B, STARD10, COLEC11, MLYCD,
HGFAC, TRIOBP, ZER1, PSMB11, MST1P2, VTN, ABHD8, RORC, RP13-619I2.2, ACCS, SLC23A2, CYP2A6, RGS18, SLC27A5, NIP7P2, TSSC2, ITIH1, AC023908.1, AC005077.14, GCK, GNRH1, CTD-3148I10.9, ESR2, RPS2P46, ANKS4B,
INS-IGF2, SF3A3P1, GDF2, CD40, APOA1, CD5L, CYP2B6, RPL31P2, RP11-444B24.2, GCGR, RSPO3, FAR2P4, TIMM10B, SCGB2B2, AC145212.2, SLC38A4, AKR1D1, NR1I3, ASPDH, APOA2, PRKACG, MTERF4, ARHGEF10L, SERPINA1, LIPC,
DMTN, TRPM3, TF, RP11-104C4.2, BHMT, AGMAT, AOC4P, ALDH4A1, GOLGA2P11, PPTC7, RLIMP2, CAND2, ACOX2, GSTA2, PHYHD1, EOLA2, NAGPA, ALDH1L1, CDK3, HAGH, CLEC4G, SLC25A20, ASGR1, RP11-506H20.2, AGT
